Organism: Mus musculus
Source: miEAA, miRBase Cluster precursor

microRNAs (2):
- mmu-mir-30d
- mmu-mir-30b

microRNA set: chr15 68337415 68341289
